ME-180
Homo sapiens, Harmonizome dataset GDSC Cell Line Gene Expression Profiles

disease: epidermoid carcinoma (cervix primary) (Cell Line Ontology, CLO_0007657)

Set type: cell line
Association: gene-cell line associations by differential expression of gene across cell lines
Measurement: gene expression by microarray

High expression (345):
KCNK10, KRT84, TGM1, KRT36, LYPD3, SPRR1A, SPRR1B, HR, TGM3, PLCD1, KIF13A, DUOX1, ZDHHC3, SERPINB13, CRNN, DHRS1, TLCD3A, EDN2, CROT, VCL, SLC39A2, BICD2, RABGAP1, CLDN8, COQ4,
ZER1, DSC3, STARD5, KLK11, WNT3, PRRG4, RAP2B, ANXA11, PCSK5, SURF1, FOXN1, KRT4, NANS, KRT16, CSNK1A1, KRT13, PLP2, KRT17, CXCL14, CAPNS1, IL36G, BMP2, IL1RN, SLC7A8, TRIM29,
SULT2B1, ALOX12B, CSTA, IVL, CYP4F8, MAST4, KLK13, ZNF219, GM2A, STX17, CALML3, CAMK2A, SPINK5, SH3PXD2A, MTMR1, GFOD2, SPRR2B, TNK1, SIPA1L1, KRT9, IGFBP6, BPGM, FOXE1, JUNB, RAPGEFL1,
RAB14, MAL, CES2, SASH1, JAG2, GIPC1, SLC7A1, KRT10, SLC52A1, ZNF185, PLA2G4B, DNAJC9, ITPKC, DAPK2, ATP1B3, HK1, ZBTB43, TUT7, ATP10B, ADRB2, KRT14, IPPK, HSPB1, MXRA5, NDRG2,
PLEKHG3, CC2D1A, BDKRB2, KRT75, DNAJB12, S100A8, RHOD, DGKA, OLFML2A, REEP4, PITX1, TAX1BP3, BCAM, P2RY1, RIPK4, UBAC1, S100A12, MYH14, SPRR3, DSG1, MICU1, PART1, DUSP14, MMP28, EGR1,
CBLB, PSMD5, NFX1, PAX9, NIPAL2, DOLK, FLJ20712, TMEM40, SOWAHC, KRT5, MINK1, OR3A3, LY6G6C, FZD7, SPRR2C, TECPR2, ALOX15B, FGFBP1, LGALS7, PKP1, NDE1, RAPGEF3, SDC1, WNT4, B4GALT4,
MID2, KLK10, TGM5, MAPKBP1, DLG5, HOXC13, RNF167, CERS4, NPR3, KPNA1, NDUFA8, HES2, FBXW10B, RNF39, CEP97, MYLIP, SEC24C, RASIP1, KRT37, LY6D, RYR1, TRPV5, KLK12, EPPK1, AK1,
LTB4R, SLC31A2, GABRE, CRABP2, CLTB, SLURP1, PLS3, DLK2, RNF141, ASCC1, EFNB1, TMEM9B, XPA, ZSWIM8, TSPAN15, ANOS1, TMPRSS11D, KTN1, RXRA, MMP10, FN3K, EGFL6, APOBEC3A, PMS2P4, RABGGTA,
CAV3, SFTPD, PLEKHM1, PLXNA2, SCNN1B, MGLL, RGS12, HSDL2, CELSR2, SEMA3F, EXOC6B, KRT85, MRPS16, TP63, RETSAT, CEACAM7, DUSP13B, NR4A1, PTGS1, NOS1AP, ZFYVE26, PKP3, SLC10A3, TMCC1, GOLGA1,
NMBR, ZNF750, PLEKHA1, LHX3, MALL, NKX2-8, CRYGA, TRAFD1, HRAS, PLCH2, BAG1, LAD1, ZFP36, CUX1, DUOX2, GPT, NBR2, ADARB2, S1PR2, VDAC2, EIF4EBP2, B4GALT1, ENDOG, SCIN, EMP2,
IER2, EPHB3, GJB5, NAGK, AP2M1, SFN, FUT1, GNAT2, FKBP6, MCM2, DAAM1, OSBP2, JUP, CDH16, MYF6, NXN, HSD17B1, TSPAN14, EN1, SLC10A2, STON1, CAMSAP2, SERPINB5, EPHA1, ZMYND10,
HSD11B2, DRD3, ADRA1B, SNCAIP, RALGDS, KRT15, DCTN5, MKNK1, FOXO4, ARID5B, NUDT18, TREX1, FDXR, EVPL, GPX4, S100A2, NGFR, ABHD4, FAT2, NOTCH3, EHF, TMEM143, NLRX1, ATP6V0D1, LOC257152,
CEP41, GGA2, TNNT3, OR51E2, GNRHR, PADI3, TRPC2, DKFZP586I1420, ARF6, SLC30A10, DGKQ, ZNF148, ST6GALNAC2, REEP1, GPR107, LTBP1, RARG, DEGS1, CYP11B2, GKN1, HSPB8, MID1, PRRX2, FLG, CLCA4,
TSHB, ASTE1, EFS, HOMER2, SOX15, ATP6V1G1, UBAP1, EPN2, BLCAP, MAPKAP1, HOXD9, MAP3K13, KRT83, MYO1E, GDPD2, CAPN1, PPP2R2B, ETHE1, PEMT, CAMK2D

Low expression (180):
MSTO1, PCMTD2, ADSL, CDKL3, IMPA1, MRPL42, ANKRD28, TAF4, ZNF93, GP5, EEF1E1, GSTM2, GLS, DNAJC10, NCAM1, SOD1, SACS, SCD, SHLD2, DCLRE1A, SPRY1, PRDM4, SEC23IP, CSF1, GSK3A,
SLC7A9, HSPA1L, SNRPC, SCG2, PRF1, SRP9, ARFGAP3, ZMYND8, TXNDC5, RASSF8, ST13, TUT4, BAG2, CERS2, DUSP12, RRP1B, ERCC6, MTERF3, SLC5A5, USP24, KATNA1, GNB1, TMED5, SSB, SNRNP27,
PTPN11, PFDN2, CCT2, UBA3, SOAT1, DCT, GTF3A, HS2ST1, PSMD4, TAF4B, SLC50A1, TCP1, ZKSCAN1, WAPL, TIMM23, GET1, PCNP, ATIC, GOLGA8B, ILF2, CAND1, HSPE1, ZDHHC17, PMPCB, SRPK1,
CYP3A4, SARAF, TBCE, ZNF696, GLUD1, LSS, CPAP, GLUD2, PRKRA, NOL7, CCT8, PANK3, ANXA6, ADA, APPL1, B3GNT2, LTA4H, USPL1, MAPT, UFC1, VCAM1, UBE2N, MPHOSPH9, TSEN2, AMPD2,
CWC25, RBM28, FMNL2, MAPK12, FDFT1, INPP4A, TM2D1, IGLJ3, PDIA6, CACYBP, COG5, BTN2A1, SSR2, LSM14B, ATF2, STX2, ZNF222, SELENOF, CRYZL1, LEPROTL1, ACADM, SBNO1, CLCC1, HSP90B1, TOMM22,
CGGBP1, AP4M1, ENY2, RSBN1, TRRAP, SNRPE, AKT3, TSNAX, RANBP1, NXPE3, IGSF6, BCKDHB, GPN3, YTHDF2, TAF1A, FZD4, DDOST, ECI2, SMYD2, PIP4K2A, CTBS, TFB2M, ANK1, DYSF, BET1,
CHUK, NOL10, MINPP1, IL9R, RHOQ, AATF, RCHY1, HNRNPH1, MFAP5, ARHGAP11A, CEP170, PPCDC, CSGALNACT2, ZNF415, ACAT1, SLC29A1, PSMC2, TMEM14B, TRPC4AP, HSPA13, R3HDM1, SPIDR, BICD1, SLC16A4, LAIR2,
SF3B1, GLRA1, PDCD2, GART, GNPAT
